# cardiomyopathy, dilated, 2K

Organism: Homo sapiens
Source: GenCC gene-disease validity submissions

Genes (1):
- MYZAP (myocardial zonula adherens protein): moderate (autosomal recessive, ClinGen) PMID:20093627 PMID:34899865; strong (autosomal recessive, PanelApp Australia) PMID:20093627 PMID:34899865

Identifier: MONDO:0971175
